# Adipocyte progenitor cell, White adipose tissue

Organism: Mus musculus
Source: CellMarker 2.0
Tissue: White adipose tissue
Condition: normal

Marker genes (3):
- PDGFRα: experiment (PMID 32615086)
- Atxn1 (ataxin 1): reported as Sca1; experiment (PMID 32615086)
- Cd81 (CD81 antigen): experiment (PMID 32615086)

Papers: CD81 Controls Beige Fat Progenitor Cell Growth and Energy Balance via FAK Signaling. Cell 2020 (PMID 32615086)
